Organism: Xenopus laevis
Source: Alliance of Genome Resources disease annotations
Evidence codes: IEA electronic annotation

Associated genes (2):
- lyrm7.L (LYR motif containing 7 L homeolog): implicated via orthology, IEA based on LYRM7 (Hsa)
- lyrm7.S (LYR motif containing 7 S homeolog): implicated via orthology, IEA based on LYRM7 (Hsa)

Disease: mitochondrial complex III deficiency nuclear type 8
A mitochondrial complex III deficiency characterized by childhood onset of progressive neurodegeneration that has material basis in homozygous mutation in the LYRM7 gene on chromosome 5q23.
Identifier: DOID:0080117
Synonyms: MC3DN8
Parent terms: is a mitochondrial complex III deficiency
